Compound: BI-2536
Species: Homo sapiens
Database: DSigDB
Evidence: kinase inhibitor profiling, LINCS panel

Targets (23):
- PRKD3 (protein kinase D3): 10.0% of control activity at 10uM
- DCLK2 (doublecortin like kinase 2): 13.0% of control activity at 10uM
- MYLK (myosin light chain kinase): 3.6% of control activity at 10uM
- DAPK3 (death associated protein kinase 3): 3.6% of control activity at 10uM
- PLK3 (polo like kinase 3): 0.0% of control activity at 10uM
- DAPK1 (death associated protein kinase 1): 5.4% of control activity at 10uM
- PRKD1 (protein kinase D1): 7.0% of control activity at 10uM
- PTK2 (protein tyrosine kinase 2): 2.4% of control activity at 10uM
- STK16 (serine/threonine kinase 16): 14.0% of control activity at 10uM
- RPS6KA6 (ribosomal protein S6 kinase A6): 8.3% of control activity at 10uM
- CAMKK2 (calcium/calmodulin dependent protein kinase kinase 2): 1.9% of control activity at 10uM
- RPS6KA5 (ribosomal protein S6 kinase A5): 14.0% of control activity at 10uM
- TTK (TTK protein kinase): 6.3% of control activity at 10uM
- GAK (cyclin G associated kinase): 1.6% of control activity at 10uM
- ALK (ALK receptor tyrosine kinase): 6.2% of control activity at 10uM
- RPS6KA2 (ribosomal protein S6 kinase A2): 7.2% of control activity at 10uM
- CLK2 (CDC like kinase 2): 5.4% of control activity at 10uM
- STK33 (serine/threonine kinase 33): 14.0% of control activity at 10uM
- SLK (STE20 like kinase): 3.0% of control activity at 10uM
- RPS6KA4 (ribosomal protein S6 kinase A4): 0.0% of control activity at 10uM
- DCLK1 (doublecortin like kinase 1): 5.4% of control activity at 10uM
- CAMKK1 (calcium/calmodulin dependent protein kinase kinase 1): 1.9% of control activity at 10uM
- EGFR (epidermal growth factor receptor): 8.4% of control activity at 10uM
